Organism: Danio rerio
Source: Gene Ontology annotations
Aspect: biological process
Evidence codes: IDA direct assay; IGI genetic interaction; IMP mutant phenotype

Genes annotated directly (2):
- foxi3a (forkhead box I3a): acts upstream of or within, IDA PMID:17375188; IMP PMID:17375188; IMP PMID:19268451; IGI with ZFIN:ZDB-MRPHLNO-070618-6, ZFIN:ZDB-MRPHLNO-070620-2 PMID:23924428
- foxi3b (forkhead box I3b): acts upstream of or within, IDA PMID:17375188; IMP PMID:17375188; IGI with ZFIN:ZDB-MRPHLNO-070618-6, ZFIN:ZDB-MRPHLNO-070620-2 PMID:23924428

GO term: epidermal cell fate specification
The process in which a cell becomes capable of differentiating autonomously into an epidermal cell in an environment that is neutral with respect to the developmental pathway; upon specification, the cell fate can be reversed.
Identifier: GO:0009957
Parent terms: is a cell fate specification; part of epidermal cell differentiation
